Organism: Candida dubliniensis CD36
Source: Gene Ontology annotations
Aspect: biological process
Evidence codes: IEA electronic annotation

Genes annotated directly (2):
- PTC6 (type 2C protein phosphatase): acts upstream of or within, IEA
- HOG1 (mitogen-activated protein kinase): acts upstream of or within, IEA

GO term: regulation of aerobic respiration
Any process that modulates the frequency, rate or extent of aerobic respiration.
Identifier: GO:1903715
Parent terms: is a regulation of cellular respiration
Regulates: regulates aerobic respiration
